Transcription factor: Sin3a (SIN3 transcription regulator family member A)
Organism: Mus musculus
Source: TFLink, small- and large-scale evidence (part 4 of 4)

Targets, continued:
Shq1, Shroom1, Shroom3, Siae, Siah1a, Siah1b, Sidt2, Sigirr, Siglec5, Siglech, Sigmar1, Sik1, Sik2, Sik3, Sike1, Sil1, Simc1, Sin3a, Sin3b, Sinhcaf, Sipa1, Sipa1l1, Sipa1l3, Sir2l1, Siral2,
Sirpa, Sirt1, Sirt2, Sirt3, Sirt4, Sirt6, Sirt7, Siva1, Six1, Six2, Six4, Six5, Six6, Ska1, Ska2, Ska3, Skap2, Ski, Skic2, Skic3, Skic8, Skida1, Skil, Skor1, Skp1,
Skp2, Sla, Slain1, Slain2, Slamf6, Slbp, Slc10a3, Slc10a7, Slc11a2, Slc12a2, Slc12a4, Slc12a5, Slc12a6, Slc12a7, Slc12a8, Slc12a9, Slc13a2, Slc14a1, Slc15a1, Slc15a3, Slc15a4, Slc16a13, Slc16a3, Slc16a5, Slc16a6,
Slc16a9, Slc17a4, Slc17a5, Slc17a6, Slc17a7, Slc17a9, Slc18a1, Slc18b1, Slc19a1, Slc19a2, Slc19a3, Slc1a1, Slc1a2, Slc1a4, Slc1a5, Slc20a1, Slc20a2, Slc22a15, Slc22a21, Slc22a23, Slc22a29, Slc22a3, Slc22a5, Slc23a2, Slc24a4,
Slc25a1, Slc25a10, Slc25a11, Slc25a12, Slc25a13, Slc25a14, Slc25a15, Slc25a16, Slc25a17, Slc25a19, Slc25a20, Slc25a21, Slc25a22, Slc25a23, Slc25a24, Slc25a25, Slc25a26, Slc25a27, Slc25a28, Slc25a29, Slc25a3, Slc25a32, Slc25a33, Slc25a35, Slc25a36,
Slc25a38, Slc25a39, Slc25a4, Slc25a40, Slc25a42, Slc25a44, Slc25a45, Slc25a46, Slc25a5, Slc25a51, Slc25a53, Slc26a1, Slc26a11, Slc26a2, Slc26a5, Slc26a6, Slc27a2, Slc27a3, Slc27a4, Slc29a1, Slc29a2, Slc29a3, Slc29a4, Slc2a1, Slc2a13,
Slc2a3, Slc2a4, Slc2a5, Slc2a8, Slc2a9, Slc30a1, Slc30a2, Slc30a3, Slc30a4, Slc30a5, Slc30a6, Slc30a7, Slc30a9, Slc31a1, Slc31a2, Slc33a1, Slc33a2, Slc34a2, Slc35a1, Slc35a2, Slc35a3, Slc35a4, Slc35a5, Slc35b1, Slc35b2,
Slc35b3, Slc35b4, Slc35c1, Slc35d1, Slc35d2, Slc35e1, Slc35e2, Slc35e3, Slc35e4, Slc35f3, Slc35f5, Slc35f6, Slc35g1, Slc35h1, Slc36a1, Slc37a1, Slc37a2, Slc37a3, Slc37a4, Slc38a10, Slc38a12, Slc38a2, Slc38a4, Slc38a6, Slc38a7,
Slc38a9, Slc39a1, Slc39a11, Slc39a13, Slc39a14, Slc39a3, Slc39a4, Slc39a6, Slc39a7, Slc39a9, Slc3a2, Slc40a1, Slc41a1, Slc41a2, Slc41a3, Slc43a1, Slc43a2, Slc43a3, Slc44a1, Slc44a2, Slc44a3, Slc45a3, Slc45a4, Slc46a3, Slc48a1,
Slc49a4, Slc4a11, Slc4a1ap, Slc4a2, Slc4a4, Slc4a7, Slc4a8, Slc50a1, Slc52a2, Slc52a3, Slc5a11, Slc5a3, Slc5a5, Slc5a6, Slc60a1, Slc60a2a, Slc60a2b, Slc61a1, Slc66a1, Slc66a2, Slc67a1, Slc68a1, Slc68a2, Slc6a16, Slc6a20a,
Slc6a3, Slc6a6, Slc6a7, Slc6a8, Slc6a9, Slc71a2, Slc72a1, Slc75a1, Slc7a1, Slc7a2, Slc7a3, Slc7a4, Slc7a5, Slc7a6, Slc7a6os, Slc7a7, Slc8a2, Slc8b1, Slc9a1, Slc9a5, Slc9a6, Slc9a7, Slc9a8, Slc9b1, Slc9d1,
Slco2a1, Slco3a1, Slco4a1, Slco5a1, Slf1, Slfn14, Slfn3, Slfn8, Slfn9, Slirp, Slit3, Slitrk5, Slk, Slmap, Sltm, Slu7, Slx1b, Slx4, Slx4ip, Slx9, Smad1, Smad2, Smad3, Smad4, Smad5,
Smad6, Smad7, Smad9, Smagp, Smap1, Smap2, Smarca4, Smarca5, Smarcad1, Smarcal1, Smarcb1, Smarcc1, Smarcd1, Smarcd2, Smarcd3, Smarce1, Smc1b, Smc2, Smc3, Smc4, Smc6, Smchd1, Smcr8, Smdt1, Smg1,
Smg5, Smg6, Smg7, Smg8, Smg9, Smim1, Smim10l1, Smim11, Smim12, Smim13, Smim14, Smim19, Smim26, Smim29, Smim3, Smim30, Smim33, Smim5, Smim7, Smim8, Smn1, Smndc1, Smo, Smoc1, Smoc2,
Smox, Smpd1, Smpd2, Smpd3, Smpd4, Smpdl3b, Sms, Smtn, Smu1, Smurf2, Smyd2, Smyd3, Smyd4, Smyd5, Snai1, Snai2, Snap23, Snap29, Snap47, Snap91, Snapc1, Snapc2, Snapc3, Snapc4, Snapc5,
Snapin, Snca, Sncaip, Snd1, Sned1, Snf8, Snhg11, Snhg16, Snip1, Snn, Snrk, Snrnp200, Snrnp25, Snrnp27, Snrnp35, Snrnp40, Snrnp48, Snrnp70, Snrpa, Snrpa1, Snrpb, Snrpb2, Snrpc, Snrpd1, Snrpd2,
Snrpd3, Snrpe, Snrpf, Snrpg, Sntb2, Sntg1, Snu13, Snupn, Snw1, Snx1, Snx10, Snx11, Snx12, Snx13, Snx14, Snx15, Snx16, Snx17, Snx18, Snx19, Snx21, Snx24, Snx25, Snx27, Snx29,
Snx3, Snx30, Snx32, Snx33, Snx4, Snx5, Snx7, Snx8, Snx9, Soat1, Soat2, Sobp, Socs1, Socs2, Socs3, Socs4, Socs5, Socs6, Socs7, Sod1, Sod2, Son, Sorbs2, Sord, Sorl1,
Sort1, Sos1, Sos2, Sowaha, Sowahb, Sowahc, Sox1, Sox11, Sox12, Sox15, Sox21, Sox5, Sp1, Sp100, Sp2, Sp3, Sp4, Sp6, Spa17, Spaca6, Spaca9, Spag16, Spag4, Spag5, Spag6,
Spag7, Spag8, Spag9, Spart, Spast, Spata1, Spata13, Spata17, Spata2, Spata22, Spata24, Spata2l, Spata31e2, Spata32, Spata33, Spata4, Spata6, Spata6l, Spata7, Spats1, Spats2, Spats2l, Spc24, Spc25, Spcs1,
Spcs2, Spcs3, Spdl1, Spdye4b, Specc1, Spef1, Spef1l, Spef2, Speg, Spesp1, Spg11, Spg21, Spg7, Sphk2, Spi1, Spib, Spic, Spice1, Spin1, Spindoc, Spink10, Spink4, Spint1, Spire2, Spmap2l,
Spmip7, Spmip8, Spns1, Spns2, Spon2, Spop, Spout1, Spp1, Sppl2b, Sppl3, Spr, Spred1, Spred2, Spred3, Spring1, Sprtn, Spry1, Spry2, Spry4, Spryd3, Spryd4, Spsb1, Spsb3, Spsb4, Spta1,
Sptan1, Sptb, Sptbn1, Sptbn4, Sptlc1, Sptlc2, Sptssa, Spty2d1, Sqle, Sqstm1, Sra1, Src, Srcap, Srcin1, Srd5a1, Srd5a3, Srebf1, Srebf2, Srek1ip1, Srf, Srfbp1, Srgap1, Srgap2, Sri, Srl,
Srm, Srp14, Srp19, Srp68, Srp72, Srp9, Srpk1, Srpk2, Srpk3, Srpra, Srprb, Srr, Srrd, Srrm1, Srrm2, Srrm3, Srrt, Srsf1, Srsf10, Srsf11, Srsf2, Srsf3, Srsf4, Srsf5, Srsf6,
Srsf7, Srsf9, Srxn1, Ss18, Ss18l1, Ss18l2, Ssb, Ssbp1, Ssbp2, Ssbp3, Ssbp4, Ssc4d, Ssh1, Ssh2, Ssh3, Ssmem1, Ssna1, Sspo, Ssr1, Ssr2, Ssr3, Ssr4, Ssrp1, Ssu72, Ssx2ip,
St13, St3gal2, St3gal3, St3gal4, St3gal6, St6gal1, St6galnac3, St6galnac4, St6galnac6, St7, St7l, St8sia3, St8sia4, St8sia6, Stag1, Stag3, Stam, Stam2, Stambp, Stambpl1, Star, Stard10, Stard13, Stard3, Stard3nl,
Stard4, Stard5, Stard6, Stard7, Stard9, Stat3, Stat5a, Stat5b, Stat6, Stau1, Stau2, Stc2, Steap1, Steap2, Steap3, Stil, Stim1, Stimate, Stip1, Stk10, Stk11, Stk11ip, Stk16, Stk17b, Stk25,
Stk3, Stk32a, Stk32b, Stk32c, Stk33, Stk35, Stk36, Stk38, Stk38l, Stk39, Stk4, Stk40, Stkld1, Stmn1, Stmn2, Stn1, Stom, Stoml1, Stoml2, Ston1, Stox1, Stpg1, Strada, Stradb, Strap,
Strbp, Strc, Strip1, Strip2, Strn3, Strn4, Stt3a, Stt3b, Stub1, Stx11, Stx12, Stx16, Stx18, Stx1a, Stx2, Stx3, Stx4a, Stx5a, Stx6, Stx7, Stx8, Stxbp1, Stxbp2, Stxbp3, Stxbp4,
Stxbp5, Stxbp5l, Styk1, Styx, Styxl1, Sub1, Sucla2, Suclg1, Suclg2, Suco, Suds3, Sufu, Sugct, Sugp1, Sugp2, Sugt1, Sulf1, Sulf2, Sumf1, Sumf2, Sumo1, Sumo2, Sumo3, Sun1, Sun2,
Suox, Supt16, Supt20, Supt3, Supt4a, Supt5, Supt7l, Supv3l1, Surf1, Surf2, Surf4, Surf6, Susd3, Susd6, Suv39h1, Suv39h2, Suz12, Sv2a, Svbp, Svil, Svop, Swap70, Swi5, Swsap1, Swt1,
Syce2, Sycp3, Syde1, Syde2, Syf2, Syk, Sympk, Syn1, Syn3, Syncrip, Syndig1l, Syne1, Syne2, Syne3, Syne4, Syngap1, Syngr1, Syngr2, Syngr4, Synj1, Synj2, Synj2bp, Synm, Synpo, Synrg,
Syp, Sypl1, Sys1, Syt1, Syt11, Syt13, Syt14, Syt2, Syt4, Syt7, Syvn1, Szrd1, Szt2, Tab1, Tab2, Tab3, Tacc1, Tacc3, Taco1, Tada1, Tada2a, Tada2b, Tada3, Taf1, Taf10,
Taf11, Taf12, Taf13, Taf15, Taf1a, Taf1b, Taf1c, Taf1d, Taf3, Taf4, Taf4b, Taf5, Taf5l, Taf6, Taf6l, Taf8, Taf9, Tafa3, Tafa4, Tafa5, Tagap, Tagln2, Tagln3, Tal2, Taldo1,
Tamalin, Tamm41, Tanc1, Tanc2, Tango2, Tango6, Tank, Taok1, Taok2, Taok3, Tap1, Tap2, Tapbp, Tapbpl, Tapt1, Tarbp1, Tarbp2, Tardbp, Tars1, Tars2, Tas1r1, Tasor, Tasor2, Tasp1, Tatdn1,
Tatdn2, Tatdn3, Tax1bp1, Tax1bp3, Taz, Tbc1d1, Tbc1d10a, Tbc1d10b, Tbc1d10c, Tbc1d12, Tbc1d13, Tbc1d14, Tbc1d15, Tbc1d16, Tbc1d17, Tbc1d19, Tbc1d2, Tbc1d20, Tbc1d22a, Tbc1d22b, Tbc1d23, Tbc1d24, Tbc1d25, Tbc1d2b, Tbc1d31,
Tbc1d32, Tbc1d4, Tbc1d5, Tbc1d7, Tbc1d8, Tbc1d8b, Tbc1d9, Tbc1d9b, Tbca, Tbcc, Tbccd1, Tbcd, Tbce, Tbcel, Tbck, Tbk1, Tbkbp1, Tbl1x, Tbl1xr1, Tbl2, Tbl3, Tbp, Tbpl1, Tbrg1, Tbrg4,
Tbx15, Tbx18, Tbx2, Tbx20, Tbx3, Tbxas1, Tc2n, Tcaim, Tcam1, Tcea1, Tcea2, Tcea3, Tceal8, Tceal9, Tceanc2, Tcerg1, Tcerg1l, Tcf12, Tcf15, Tcf19, Tcf24, Tcf25, Tcf3, Tcf4, Tcf7,
Tcf7l2, Tcfl5, Tchp, Tcirg1, Tcl1, Tcn2, Tcof1, Tcp1, Tcp11, Tcp11l1, Tcp11l2, Tcp11x2, Tcta, Tcte2, Tctn1, Tctn3, Tdg, Tdh, Tdp1, Tdp2, Tdrd1, Tdrd3, Tdrd7, Tdrkh, Tdrp,
Tead2, Tead3, Tec, Tecpr1, Tecpr2, Tecr, Tedc1, Tedc2, Teddm2, Tef, Tefm, Tekt1, Telo2, Ten1, Tenm2, Tenm3, Tenm4, Tent2, Tent4a, Tent4b, Tent5a, Tent5b, Tent5c, Tepsin, Terf1,
Terf2, Terf2ip, Tert, Tesk1, Tesk2, Tesmin, Tespa1, Tet1, Tet2, Tet3, Tex10, Tex13b, Tex14, Tex15, Tex19.1, Tex2, Tex22, Tex26, Tex261, Tex264, Tex30, Tex9, Tfam, Tfap2c, Tfap4,
Tfb1m, Tfb2m, Tfcp2, Tfcp2l1, Tfdp1, Tfdp2, Tfe3, Tfeb, Tff1, Tfg, Tfip11, Tfpi, Tfpt, Tfrc, Tg, Tgds, Tgfa, Tgfb1, Tgfb3, Tgfbr1, Tgfbr2, Tgfbr3, Tgfbr3l, Tgfbrap1, Tgif1,
Tgif2, Tgm2, Tgs1, Tha1, Thada, Thap1, Thap11, Thap12, Thap2, Thap3, Thap4, Thap7, Thbs1, Thbs3, Them4, Them6, Themis, Themis2, Thg1l, Thnsl1, Thoc1, Thoc3, Thoc6, Thop1, Thra,
Thrap3, Thrb, Thsd1, Thsd7a, Thtpa, Thumpd1, Thumpd2, Thumpd3, Thy1, Thyn1, Tia1, Tial1, Ticam1, Ticrr, Tigar, Tigd2, Tigd3, Tigd5, Tigit, Timcc, Timeless, Timm10, Timm10b, Timm13, Timm17a,
Timm17b, Timm21, Timm22, Timm23, Timm29, Timm44, Timm50, Timm8b, Timm9, Timmdc1, Timp1, Timp3, Timp4, Tinagl1, Tinf2, Tiparp, Tiprl, Tirap, Tjap1, Tjp1, Tjp2, Tjp3, Tk1, Tk2, Tkt,
Tlcd1, Tlcd2, Tlcd3a, Tle1, Tle2, Tle3, Tle4, Tle5, Tle6, Tlk1, Tlk2, Tln1, Tlnrd1, Tlr6, Tm2d1, Tm2d2, Tm2d3, Tm4sf5, Tm6sf2, Tm7sf2, Tm7sf3, Tm9sf1, Tm9sf2, Tm9sf3, Tm9sf4,
Tma16, Tma7, Tmbim1, Tmbim4, Tmbim6, Tmc5, Tmc6, Tmc8, Tmcc1, Tmcc2, Tmcc3, Tmco1, Tmco4, Tmco6, Tmed1, Tmed10, Tmed2, Tmed3, Tmed4, Tmed5, Tmed7, Tmed8, Tmed9, Tmeff1, Tmem101,
Tmem106a, Tmem106b, Tmem106c, Tmem107, Tmem109, Tmem11, Tmem115, Tmem116, Tmem117, Tmem120a, Tmem120b, Tmem123, Tmem125, Tmem126a, Tmem126b, Tmem127, Tmem128, Tmem129, Tmem131, Tmem131l, Tmem132a, Tmem132b, Tmem132c, Tmem135, Tmem138,
Tmem140, Tmem143, Tmem144, Tmem145, Tmem147, Tmem14a, Tmem14c, Tmem150a, Tmem151a, Tmem154, Tmem156, Tmem160, Tmem161a, Tmem161b, Tmem165, Tmem167, Tmem167b, Tmem168, Tmem169, Tmem170, Tmem170b, Tmem171, Tmem175, Tmem176a, Tmem176b,
Tmem177, Tmem178, Tmem178b, Tmem179, Tmem179b, Tmem18, Tmem183a, Tmem184b, Tmem185a, Tmem185b, Tmem186, Tmem19, Tmem191, Tmem192, Tmem198, Tmem198b, Tmem200c, Tmem201, Tmem203, Tmem208, Tmem209, Tmem214, Tmem216, Tmem217, Tmem218,
Tmem219, Tmem220, Tmem221, Tmem222, Tmem223, Tmem229a, Tmem229b, Tmem230, Tmem231, Tmem234, Tmem237, Tmem240, Tmem242, Tmem243, Tmem245, Tmem248, Tmem25, Tmem256, Tmem258, Tmem259, Tmem260, Tmem263, Tmem266, Tmem267, Tmem270,
Tmem278, Tmem33, Tmem35b, Tmem38a, Tmem38b, Tmem39a, Tmem39b, Tmem40, Tmem41b, Tmem42, Tmem43, Tmem44, Tmem50a, Tmem50b, Tmem51, Tmem52, Tmem53, Tmem54, Tmem59, Tmem60, Tmem62, Tmem63a, Tmem63b, Tmem63c, Tmem64,
Tmem65, Tmem67, Tmem68, Tmem69, Tmem70, Tmem71, Tmem79, Tmem80, Tmem82, Tmem86a, Tmem86b, Tmem87a, Tmem87b, Tmem8b, Tmem94, Tmem97, Tmem98, Tmem9b, Tmf1, Tmie, Tmigd3, Tmod3, Tmpo, Tmppe, Tmprss13,
Tmsb10, Tmsb15b1, Tmsb15l, Tmsb4x, Tmt1a, Tmtc1, Tmtc2, Tmtc3, Tmtc4, Tmub1, Tmub2, Tmx1, Tmx2, Tmx3, Tmx4, Tnfaip1, Tnfaip2, Tnfaip3, Tnfaip8, Tnfaip8l1, Tnfrsf11a, Tnfrsf12a, Tnfrsf13b, Tnfrsf13c, Tnfrsf14,
Tnfrsf18, Tnfrsf1a, Tnfrsf1b, Tnfrsf21, Tnfrsf22, Tnfrsf23, Tnfrsf8, Tnfrsf9, Tnfsf12, Tnfsf9, Tnik, Tnip1, Tnip2, Tnip3, Tnk1, Tnk2, Tnks, Tnks2, Tnnc1, Tnni1, Tnni2, Tnni3, Tnnt1, Tnpo1, Tnpo2,
Tnpo3, Tnrc18, Tnrc6a, Tnrc6b, Tnrc6c, Tns1, Tns3, Tob1, Tob2, Toe1, Togaram1, Togaram2, Tollip, Tom1, Tom1l1, Tom1l2, Tomm20, Tomm22, Tomm34, Tomm40, Tomm40l, Tomm5, Tomm6, Tomm7, Tomm70a,
Top1, Top1mt, Top2a, Top2b, Top3a, Top3b, Top6bl, Topbp1, Topors, Tor1a, Tor1aip1, Tor1aip2, Tor1b, Tor2a, Tor3a, Tor4a, Tox4, Tpbg, Tpcn1, Tpcn2, Tpd52, Tpd52l1, Tpd52l2, Tpgs1, Tpgs2,
Tph2, Tpi1, Tpk1, Tpm1, Tpm3, Tpm4, Tpmt, Tpp1, Tpp2, Tppp, Tppp3, Tpr, Tpra1, Tprg1l, Tprkb, Tprn, Tpst2, Tpt1, Tpx2, Tra2a, Tra2b, Trabd, Tradd, Traf2, Traf3,
Traf3ip2, Traf4, Traf5, Traf6, Traf7, Trafd1, Traip, Traj15, Trak2, Tram1, Trap1, Trap1a, Trappc1, Trappc10, Trappc11, Trappc12, Trappc13, Trappc14, Trappc2, Trappc2b, Trappc2l, Trappc3, Trappc3l, Trappc4, Trappc5,
Trappc6a, Trappc6b, Trappc8, Trappc9, Trdmt1, Treml4, Trex1, Trh, Triap1, Trib1, Trib2, Trib3, Trim10, Trim11, Trim13, Trim14, Trim16, Trim17, Trim2, Trim23, Trim24, Trim25, Trim26, Trim27, Trim28,
Trim34a, Trim35, Trim36, Trim37, Trim39, Trim41, Trim44, Trim45, Trim46, Trim59, Trim6, Trim62, Trim65, Trim67, Trim7, Trim71, Trim8, Trim9, Trio, Triobp, Trip10, Trip11, Trip12, Trip13, Trip4,
Trir, Trit1, Trmo, Trmt1, Trmt10a, Trmt10c, Trmt11, Trmt112, Trmt13, Trmt1l, Trmt2a, Trmt2b, Trmt44, Trmt5, Trmt6, Trmt61a, Trmt9b, Trmu, Trnau1ap, Trnp1, Trnt1, Tro, Troap, Trp53, Trp53bp1,
Trp53bp2, Trp53i11, Trp53i13, Trp53inp1, Trp53inp2, Trp53rka, Trp53rkb, Trpc4ap, Trpm2, Trpm3, Trpm4, Trpm5, Trpm7, Trpm8, Trps1, Trpt1, Trpv2, Trrap, Trub1, Trub2, Tsacc, Tsc1, Tsc2, Tsc22d1, Tsc22d2,
Tsc22d3, Tsc22d4, Tsen15, Tsen2, Tsen34, Tsen54, Tsfm, Tsga10, Tshr, Tshz1, Tshz3, Tsku, Tsn, Tsnax, Tsnaxip1, Tspan11, Tspan12, Tspan13, Tspan14, Tspan15, Tspan17, Tspan2, Tspan3, Tspan31, Tspan32,
Tspan33, Tspan4, Tspan5, Tspan6, Tspan8, Tspan9, Tspear, Tspo, Tspoap1, Tspyl1, Tspyl2, Tspyl3, Tspyl5, Tsr1, Tsr2, Tsr3, Tssc4, Tssk6, Tst, Tstd2, Tstd3, Ttbk2, Ttc1, Ttc13, Ttc14,
Ttc16, Ttc17, Ttc19, Ttc21a, Ttc21b, Ttc23, Ttc24, Ttc27, Ttc29, Ttc3, Ttc32, Ttc33, Ttc38, Ttc39a, Ttc39b, Ttc39d, Ttc4, Ttc41, Ttc7, Ttc7b, Ttc8, Ttc9, Ttc9b, Ttc9c, Ttf1,
Ttf2, Tti1, Tti2, Ttk, Ttl, Ttll1, Ttll11, Ttll12, Ttll13, Ttll3, Ttll4, Ttll5, Ttll6, Ttll7, Ttll8, Ttll9, Ttpa, Ttpal, Ttyh1, Ttyh2, Ttyh3, Tuba1a, Tuba1b, Tuba1c, Tuba4a,
Tubb2a, Tubb2b, Tubb3, Tubb4b, Tubb5, Tubb6, Tubd1, Tube1, Tubg1, Tubg2, Tubgcp2, Tubgcp3, Tubgcp4, Tubgcp5, Tubgcp6, Tufm, Tuft1, Tulp1, Tulp2, Tulp3, Tulp4, Tunar, Tusc2, Tusc3, Tut1,
Tut4, Tut7, Tvp23a, Tvp23b, Twf1, Twf2, Twnk, Twsg1, Txlna, Txlnb, Txn1, Txn2, Txndc11, Txndc12, Txndc15, Txndc16, Txndc17, Txndc5, Txndc9, Txnip, Txnl1, Txnl4a, Txnl4b, Txnrd1, Txnrd2,
Txnrd3, Tyms, Tyro3, Tyrobp, Tysnd1, Tyw1, Tyw2, Tyw3, Tyw5, Tzmp1, U2af1, U2af1l4, U2af2, U2surp, Uaca, Uap1, Uap1l1, Uba1, Uba2, Uba3, Uba5, Uba52, Uba6, Uba7, Ubac1,
Ubac2, Ubald1, Ubald2, Ubap1, Ubap2, Ubap2l, Ubash3a, Ubash3b, Ubb, Ubc, Ube2a, Ube2b, Ube2c, Ube2d1, Ube2d2a, Ube2d3, Ube2e1, Ube2e3, Ube2f, Ube2g1, Ube2g2, Ube2h, Ube2i, Ube2j1, Ube2j2,
Ube2k, Ube2l3, Ube2l6, Ube2m, Ube2n, Ube2o, Ube2q1, Ube2q2, Ube2ql1, Ube2r2, Ube2s, Ube2t, Ube2v1, Ube2v2, Ube2w, Ube2z, Ube3a, Ube3b, Ube3c, Ube3d, Ube4a, Ube4b, Ubfd1, Ubiad1, Ubl3,
Ubl4a, Ubl5, Ubl7, Ublcp1, Ubn1, Ubn2, Ubox5, Ubp1, Ubqln1, Ubqln4, Ubr1, Ubr2, Ubr3, Ubr4, Ubr5, Ubr7, Ubtd1, Ubtd2, Ubxn1, Ubxn10, Ubxn11, Ubxn2a, Ubxn2b, Ubxn4, Ubxn6,
Ubxn7, Ubxn8, Uchl1, Uchl3, Uchl5, Uck1, Uck2, Uckl1, Ucn, Ucp2, Uevld, Ufd1, Ufl1, Ufm1, Ufsp1, Ufsp2, Ugcg, Uggt1, Uggt2, Ugp2, Uhmk1, Uhrf1, Uhrf2, Uimc1, Ulbp1,
Ulk1, Ulk2, Ulk3, Ulk4, Umad1, Umps, Unc119, Unc119b, Unc13a, Unc13d, Unc45a, Unc50, Unc5a, Unc5b, Unc5c, Unc5cl, Unc5d, Unc79, Unc80, Unc93b1, Ung, Unk, Unkl, Upf1, Upf2,
Upf3a, Upf3b, Upk3bl, Upp1, Upp2, Uqcc1, Uqcc2, Uqcc3, Uqcc4, Uqcc6, Uqcr10, Uqcr11, Uqcrb, Uqcrc1, Uqcrc2, Uqcrfs1, Uqcrh, Uqcrq, Urb1, Urb2, Urgcp, Uri1, Urm1, Urod, Uros,
Usb1, Use1, Usf1, Usf2, Usf3, Uso1, Usp1, Usp10, Usp11, Usp12, Usp13, Usp14, Usp15, Usp16, Usp18, Usp19, Usp2, Usp20, Usp21, Usp22, Usp24, Usp27x, Usp28, Usp3, Usp30,
Usp31, Usp32, Usp34, Usp35, Usp36, Usp37, Usp38, Usp39, Usp4, Usp40, Usp42, Usp43, Usp45, Usp46, Usp47, Usp48, Usp49, Usp5, Usp53, Usp6nl, Usp8, Usp9x, Uspl1, Ust, Utp11,
Utp14a, Utp14b, Utp15, Utp18, Utp20, Utp23, Utp25, Utp3, Utp4, Utp6, Uty, Uvrag, Uvssa, Uxs1, Uxt, Vac14, Vamp1, Vamp2, Vamp3, Vamp4, Vamp5, Vamp8, Vangl1, Vangl2, Vapa,
Vars1, Vars2, Vasp, Vat1, Vat1l, Vav1, Vav2, Vax2, Vcan, Vcf1, Vcl, Vcp, Vcpip1, Vcpkmt, Vdac1, Vdac2, Vdac3, Vegfa, Vegfb, Vegfc, Vezf1, Vezt, Vgf, Vgll2, Vgll3,
Vgll4, Vhl, Vill, Vim, Vipas39, Vipr1, Virma, Vkorc1, Vkorc1l1, Vldlr, Vma12, Vma21, Vma22, Vmac, Vmn1r4, Vmp1, Vopp1, Vpreb1a, Vpreb3, Vps11, Vps13a, Vps13b, Vps13c, Vps13d, Vps16,
Vps18, Vps25, Vps26a, Vps26b, Vps26c, Vps28, Vps29, Vps33a, Vps33b, Vps35, Vps35l, Vps36, Vps37a, Vps37b, Vps37c, Vps37d, Vps39, Vps41, Vps45, Vps4a, Vps4b, Vps50, Vps51, Vps52, Vps53,
Vps54, Vps72, Vps8, Vps9d1, Vrk1, Vrk2, Vrk3, Vsig10, Vstm2a, Vstm2l, Vstm4, Vta1, Vti1a, Vti1b, Vwa2, Vwa3a, Vwa3b, Vwa5a, Vwa5b2, Vwa8, Vwc2l, Vwf, Wac, Wapl, Wars1,
Wars2, Was, Wasf1, Wasf2, Washc1, Washc2, Washc3, Washc5, Wasl, Wbp1, Wbp11, Wbp1l, Wbp2, Wbp4, Wdcp, Wdfy1, Wdfy2, Wdfy3, Wdfy4, Wdhd1, Wdpcp, Wdr1, Wdr11, Wdr12, Wdr17,
Wdr18, Wdr19, Wdr24, Wdr25, Wdr26, Wdr27, Wdr3, Wdr31, Wdr35, Wdr36, Wdr37, Wdr38, Wdr4, Wdr41, Wdr43, Wdr44, Wdr45, Wdr45b, Wdr46, Wdr47, Wdr48, Wdr5, Wdr53, Wdr54, Wdr55,
Wdr59, Wdr5b, Wdr6, Wdr62, Wdr7, Wdr70, Wdr73, Wdr74, Wdr75, Wdr76, Wdr77, Wdr81, Wdr82, Wdr83, Wdr83os, Wdr89, Wdr90, Wdr91, Wdr93, Wdsub1, Wdtc1, Wee1, Wfdc2, Wfdc21, Wfdc3,
Wfs1, Whamm, Whr1, Whrn, Wif1, Wipf1, Wipf2, Wipf3, Wipi1, Wipi2, Wiz, Wls, Wnk1, Wnk2, Wnk4, Wnt10a, Wnt10b, Wnt11, Wnt3a, Wnt5a, Wnt5b, Wnt7b, Wnt8a, Wnt9a, Wnt9b,
Wrap53, Wrap73, Wrn, Wrnip1, Wsb1, Wsb2, Wscd2, Wtap, Wtip, Wwc1, Wwc2, Wwox, Wwp1, Wwp2, Wwtr1, Xab2, Xaf1, Xbp1, Xk, Xkr4, Xkr5, Xkr6, Xkr8, Xndc1, Xntrpc,
Xpa, Xpc, Xpnpep1, Xpnpep3, Xpo1, Xpo4, Xpo5, Xpo6, Xpo7, Xpot, Xpr1, Xrcc1, Xrcc2, Xrcc3, Xrcc4, Xrcc5, Xrcc6, Xrn1, Xrn2, Xrra1, Xtbd1, Xxylt1, Xylt1, Xylt2, Yae1d1,
Yaf2, Yap1, Yars1, Yars2, Ybey, Ybx1, Ybx2, Ybx3, Ydjc, Yeats2, Yes1, Yif1a, Yif1b, Yipf1, Yipf2, Yipf3, Yipf4, Yipf5, Yipf6, Yjefn3, Yju2, Yju2b, Ykt6, Ylpm1, Yod1,
Ypel1, Ypel2, Ypel3, Ypel5, Yrdc, Ythdc1, Ythdf1, Ythdf2, Ythdf3, Ywhab, Ywhae, Ywhag, Ywhah, Ywhaq, Ywhaz, Yy1, Yy2, Zap70, Zbbx, Zbed3, Zbed4, Zbed6, Zbp1, Zbtb1, Zbtb10,
Zbtb11, Zbtb12, Zbtb14, Zbtb16, Zbtb17, Zbtb18, Zbtb2, Zbtb20, Zbtb22, Zbtb24, Zbtb25, Zbtb26, Zbtb3, Zbtb33, Zbtb34, Zbtb35, Zbtb37, Zbtb38, Zbtb39, Zbtb4, Zbtb40, Zbtb41, Zbtb43, Zbtb44, Zbtb45,
Zbtb46, Zbtb47, Zbtb48, Zbtb49, Zbtb5, Zbtb6, Zbtb7a, Zbtb7b, Zbtb7c, Zbtb8b, Zbtb8os, Zbtb9, Zc2hc1a, Zc3h10, Zc3h11a, Zc3h12a, Zc3h12c, Zc3h13, Zc3h14, Zc3h15, Zc3h18, Zc3h3, Zc3h4, Zc3h6, Zc3h7a,
Zc3hav1, Zc3hav1l, Zc3hc1, Zcchc10, Zcchc14, Zcchc17, Zcchc2, Zcchc24, Zcchc4, Zcchc7, Zcchc8, Zcchc9, Zcrb1, Zcwpw1, Zdbf2, Zdhhc12, Zdhhc14, Zdhhc16, Zdhhc17, Zdhhc18, Zdhhc2, Zdhhc20, Zdhhc21, Zdhhc23, Zdhhc24,
Zdhhc3, Zdhhc4, Zdhhc5, Zdhhc6, Zdhhc7, Zdhhc8, Zdhhc9, Zeb1, Zeb2, Zer1, Zfand1, Zfand2a, Zfand2b, Zfand3, Zfand4, Zfand5, Zfand6, Zfas1, Zfat, Zfc3h1, Zfhx2, Zfhx3, Zfp1, Zfp1003, Zfp1004,
Zfp1005, Zfp1006, Zfp1007, Zfp1008, Zfp101, Zfp105, Zfp106, Zfp109, Zfp11, Zfp110, Zfp111, Zfp113, Zfp114, Zfp119a, Zfp12, Zfp120, Zfp13, Zfp141, Zfp142, Zfp143, Zfp146, Zfp148, Zfp157, Zfp160, Zfp169,
Zfp174, Zfp180, Zfp182, Zfp184, Zfp202, Zfp207, Zfp212, Zfp213, Zfp217, Zfp219, Zfp229, Zfp235, Zfp236, Zfp239, Zfp24, Zfp251, Zfp26, Zfp260, Zfp263, Zfp266, Zfp27, Zfp273, Zfp275, Zfp276, Zfp277,
Zfp28, Zfp280b, Zfp280c, Zfp280d, Zfp281, Zfp282, Zfp287, Zfp292, Zfp296, Zfp3, Zfp316, Zfp318, Zfp319, Zfp322a, Zfp324, Zfp326, Zfp335, Zfp341, Zfp346, Zfp35, Zfp354a, Zfp354b, Zfp354c, Zfp358, Zfp36,
Zfp362, Zfp365, Zfp367, Zfp369, Zfp36l1, Zfp36l2, Zfp37, Zfp382, Zfp383, Zfp384, Zfp386, Zfp395, Zfp397, Zfp398, Zfp40, Zfp407, Zfp408, Zfp41, Zfp410, Zfp414, Zfp418, Zfp420, Zfp422, Zfp423, Zfp426,
Zfp429, Zfp444, Zfp446, Zfp449, Zfp451, Zfp455, Zfp456, Zfp457, Zfp458, Zfp459, Zfp46, Zfp462, Zfp467, Zfp472, Zfp473, Zfp493, Zfp503, Zfp507, Zfp51, Zfp511, Zfp512, Zfp512b, Zfp513, Zfp518a, Zfp521,
Zfp523, Zfp526, Zfp532, Zfp54, Zfp541, Zfp553, Zfp558, Zfp560, Zfp563, Zfp566, Zfp568, Zfp57, Zfp574, Zfp579, Zfp58, Zfp580, Zfp592, Zfp593, Zfp595, Zfp597, Zfp598, Zfp599, Zfp60, Zfp605, Zfp606,
Zfp607b, Zfp609, Zfp61, Zfp612, Zfp617, Zfp619, Zfp62, Zfp622, Zfp623, Zfp628, Zfp629, Zfp637, Zfp639, Zfp64, Zfp644, Zfp646, Zfp65, Zfp652, Zfp653, Zfp655, Zfp658, Zfp661, Zfp664, Zfp667, Zfp668,
Zfp672, Zfp68, Zfp687, Zfp688, Zfp689, Zfp69, Zfp691, Zfp692, Zfp7, Zfp703, Zfp704, Zfp706, Zfp707, Zfp708, Zfp709, Zfp710, Zfp712, Zfp715, Zfp719, Zfp729a, Zfp729b, Zfp738, Zfp74, Zfp740, Zfp747,
Zfp748, Zfp758, Zfp759, Zfp760, Zfp763, Zfp764, Zfp764l1, Zfp768, Zfp770, Zfp771, Zfp777, Zfp784, Zfp786, Zfp787, Zfp788, Zfp790, Zfp800, Zfp808, Zfp809, Zfp81, Zfp810, Zfp811, Zfp819, Zfp82, Zfp820,
Zfp821, Zfp825, Zfp827, Zfp830, Zfp839, Zfp84, Zfp846, Zfp85, Zfp850, Zfp865, Zfp866, Zfp867, Zfp868, Zfp87, Zfp871, Zfp874a, Zfp874b, Zfp879, Zfp882, Zfp9, Zfp90, Zfp91, Zfp93, Zfp932, Zfp933,
Zfp935, Zfp936, Zfp937, Zfp938, Zfp94, Zfp940, Zfp941, Zfp944, Zfp945, Zfp946, Zfp947, Zfp948, Zfp949, Zfp950, Zfp953, Zfp954, Zfp956, Zfp958, Zfp959, Zfp960, Zfp961, Zfp971, Zfp974, Zfp976, Zfp977,
Zfp982, Zfp989, Zfp990, Zfp994, Zfp995, Zfp998, Zfpl1, Zfpm1, Zfpm2, Zfr2, Zfyve1, Zfyve16, Zfyve19, Zfyve21, Zfyve26, Zfyve27, Zfyve28, Zfyve9, Zgpat, Zgrf1, Zhx1, Zhx2, Zhx3, Zic5, Zim1,
Zkscan1, Zkscan14, Zkscan16, Zkscan17, Zkscan2, Zkscan3, Zkscan5, Zkscan6, Zkscan8, Zmat2, Zmat3, Zmat5, Zmiz1, Zmiz2, Zmpste24, Zmym1, Zmym2, Zmym3, Zmym4, Zmym5, Zmym6, Zmynd10, Zmynd11, Zmynd12, Zmynd19,
Zmynd8, Znfx1, Zng1, Znhit1, Znhit2, Znhit3, Znhit6, Znrd2, Znrf1, Znrf2, Znrf3, Zpbp, Zpbp2, Zpr1, Zranb1, Zranb2, Zranb3, Zrsr2, Zrsr2-ps1, Zscan10, Zscan12, Zscan2, Zscan20, Zscan21, Zscan22,
Zscan25, Zscan26, Zscan29, Zswim1, Zswim2, Zswim3, Zswim4, Zswim5, Zswim6, Zswim7, Zswim8, Zswim9, Zw10, Zwilch, Zwint, Zxdc, Zyg11a, Zyx, Zzef1, Zzz3
